microRNA set: ZNF563
Species: Homo sapiens
Database: miEAA, miRTarBase mature

microRNAs (20):
- hsa-miR-6849-3p
- hsa-miR-4252
- hsa-miR-3945
- hsa-miR-3199
- hsa-miR-6743-5p
- hsa-miR-619-5p
- hsa-miR-8052
- hsa-miR-6504-3p
- hsa-miR-6516-3p
- hsa-miR-7151-3p
- hsa-miR-365b-5p
- hsa-miR-4438
- hsa-miR-4688
- hsa-miR-6889-3p
- hsa-miR-335-5p
- hsa-miR-4701-5p
- hsa-miR-6807-5p
- hsa-miR-365a-5p
- hsa-miR-6506-5p
- hsa-miR-5089-5p
